Organism: Homo sapiens
Source: Harmonizome
Protein domains predicted for gene products based on sequence similarity to known domain signatures

PPP1R1A, PPP1R1B, PPP1R1C (Protein phosphatase inhibitor, 1DARPP-32)
SPTB, SPTBN1, SPTBN2, SPTBN4 (Spectrin, beta subunit)
AMT (Glycine cleavage system T protein)
SPATA25 (Spermatogenesis-associated protein 25)
VN1R1, VN1R2, VN1R4, VN1R5 (Vomeronasal receptor, type 1)
UFC1 (Ubiquitin-fold modifier-conjugating enzyme 1)
A1CF, HNRNPR, RBM46, RBM47, SYNCRIP (HnRNP R/Q splicing factor)
UQCC1 (Ubiquinol-cytochrome c chaperone, CBP3)
SEC23A, SEC23B, SEC24A, SEC24B, SEC24C, SEC24D (Sec23/Sec24, trunk domain)
ALDH5A1 (Succinate semialdehyde dehydrogenase)
SPAG7 (Sperm-associated antigen 7)
WDR12 (WD repeat WDR12/Ytm1)
FN3K, FN3KRP (Fructosamine/Ketosamine-3-kinase)
FGF19 (Fibroblast growth factor 15/19)
PRPH2, ROM1 (Peripherin/rom-1, conserved site)
NAB1, NAB2 (NAB co-repressor, domain)
TTR (Transthyretin/hydroxyisourate hydrolase)
RANGRF (Ran-interacting Mog1 protein)
CREBBP, EP300 (Histone H3-K56 acetyltransferase, RTT109)
MAGEA3, MAGEA6 (Melanoma-associated antigen 3/6)
ABCB11 (Bile salt export pump)
PTTG1, PTTG2 (Securin sister-chromatid separation inhibitor, metazoan)
RINT1 (RINT-1/TIP-20)
CEP350 (Centrosome-associated protein 350)
APLP1, APLP2, APP (Amyloidogenic glycoprotein, heparin-binding)
CNTNAP1 (Contactin-associated protein 1)
ABCC3 (Canalicular multispecific organic anion transporter 2)
ITPRID1, ITPRID2, TESPA1 (IP3R-interacting domain)
TNFRSF1A (Tumour necrosis factor receptor 1A)
ALOX5AP, LTC4S, MGST2 (FLAP/GST2/LTC4S, conserved site)

Collection: InterPro Predicted Protein Domain Annotations
